Organism: Caenorhabditis elegans
Source: Gene Ontology annotations
Aspect: biological process
Evidence codes: IBA biological aspect of ancestor; IEA electronic annotation

Genes annotated directly (4):
- pap-2 (Poly(A) polymerase): involved in, IEA
- pap-1 (Poly(A) polymerase): involved in, IEA
- pap-3 (Poly(A) polymerase): involved in, IEA
- gld-4 (Poly(A) RNA polymerase gld-4): involved in, IBA

Further genes annotated to more specific terms (64):
angl-1 C05C8.5 C08F8.2 C49H3.4 C53A5.16 cdl-1 cfim-1 cfim-2 cids-1 cids-2 clpf-1 cpf-1 cpf-2 cpsf-2 cpsf-3 cpsf-4 crn-3 crn-4 crn-5 dkc-1 elac-2 eri-1 exos-1 exos-2 exos-3
exos-4.1 exos-4.2 exos-7 exos-8 exos-9 F53H1.4 fib-1 fipp-1 gld-2 gldr-2 gls-1 hpo-31 ints-1 ints-2 ints-4 ints-5 ints-6 ints-7 ints-8 ints-9 K07A1.15 M02B7.2 mut-7 ncbp-1 ncbp-2
nrd-1 parn-1 parn-2 pcf-11 pfs-2 pnpt-1 pqe-1 pup-3 R02D3.8 rps-21 ssup-72 suf-1 usip-1 Y56A3A.33

GO term: RNA 3'-end processing
Any process involved in forming the mature 3' end of an RNA molecule.
Identifier: GO:0031123
Synonyms: RNA 3' end processing
Parent terms: is a RNA processing
Child terms with annotated genes: mitochondrial RNA 3'-end processing (5); mRNA 3'-end processing (27); rRNA 3'-end processing (15); sno(s)RNA 3'-end processing (8); snRNA 3'-end processing (19); tRNA 3'-end processing (2); regulatory ncRNA 3'-end processing (2); co-transcriptional RNA 3'-end processing, cleavage and polyadenylation pathway (2)
